SCG2 (Homo sapiens): relations recorded in curated interaction databases

SCG2 interacts with ATRIP (IntAct/BioGRID) [PMID 25416956]; COPS6 (IntAct/BioGRID) [PMID 21145461]; DCAF6 (BioGRID) [PMID 33961781]; NRIP1 (IntAct) [PMID 35914814]; PIK3R1 (IntAct) [PMID 17474147]; PLEC (IntAct/BioGRID) [PMID 30021884]; PPT1 (BioGRID) [PMID 26217791]; RIGI (BioGRID) [PMID 32513696]; SCHIP1 (IntAct) [PMID 20195357]; SKP2 (BioGRID) [PMID 34237211]; TNF (IntAct) [PMID 20195357]; TRIM67 (BioGRID) [PMID 36215168]; TUBB4B (IntAct/BioGRID) [PMID 21988832]; UBQLN1 (IntAct/BioGRID) [PMID 21516116, 32296183]; UBQLN4 (IntAct/BioGRID/HPRD) [PMID 16713569].
SCG2 is in a complex with KLK3 (CORUM) [PMID 17253189]; SERPINA5 (CORUM) [PMID 17253189].